Organism: Mus musculus
Source: Gene Ontology annotations
Aspect: biological process
Evidence codes: IBA biological aspect of ancestor; IDA direct assay; IEA electronic annotation; IMP mutant phenotype; ISO sequence orthology; ISS sequence or structural similarity

Genes annotated directly (6):
- Klhl25 (kelch-like 25): involved in, IDA PMID:34491895; IBA; IEA; ISO
- C1qtnf2 (C1q and tumor necrosis factor related protein 2): acts upstream of or within, IDA PMID:15231994
- Ppara (peroxisome proliferator activated receptor alpha): involved in, IMP PMID:15639194
- Mlycd (malonyl-CoA decarboxylase): involved in, IDA PMID:23746352; ISS; IEA; ISO
- Gdf15 (growth differentiation factor 15): involved in, IDA PMID:37380764
- Ppard (peroxisome proliferator activator receptor delta): involved in, ISO; IEA

Genes annotated directly: involved in, ISO (4):
- Dgat1 (diacylglycerol O-acyltransferase 1)
- Nucb2 (nucleobindin 2)
- Pparg (peroxisome proliferator activated receptor gamma)
- Ppargc1a (peroxisome proliferative activated receptor, gamma, coactivator 1 alpha)

Further genes annotated to more specific terms (13):
Abcd1, Abcd2, Acsl5, Akt2, Cpt1a, Fabp1, Irs1, Irs2, Mtln, Obp2a, Plin3, Plin5, Twist1

GO term: positive regulation of fatty acid oxidation
Any process that activates or increases the frequency, rate or extent of fatty acid oxidation.
Identifier: GO:0046321
Synonyms: up regulation of fatty acid oxidation; up-regulation of fatty acid oxidation; upregulation of fatty acid oxidation
Parent terms: is a positive regulation of fatty acid metabolic process; is a regulation of fatty acid oxidation
Regulates: positively regulates fatty acid oxidation
Child terms with annotated genes: positive regulation of fatty acid beta-oxidation (13)
